Phenotype: exonucleolytic trimming to generate mature 3'-end of 5.8S rRNA from tricistronic rRNA transcript (SSU-rRNA, 5.8S rRNA, LSU-rRNA)
Species: Danio rerio
Database: ZFIN single-gene phenotypes, by affected structure or process
Description: Exonucleolytic digestion of a pre-rRNA molecule to generate the mature 3'-end of a 5.8S rRNA molecule derived from an originally tricistronic pre-rRNA transcript that contained the Small Subunit (SSU) rRNA, the 5.8S rRNA, and the Large Subunit (LSU) rRNA in that order from 5' to 3' along the primary transcript.
Identifier: GO:0000467
Parent terms: is a rRNA 3'-end processing; part of maturation of 5.8S rRNA from tricistronic rRNA transcript (SSU-rRNA, 5.8S rRNA, LSU-rRNA)
Aspect: biological process

Genes whose perturbation gives this phenotype (1):
- gnl3 (G protein nucleolar 3): (disrupted) gnl3<hu3259/hu3259> ZDB-PUB-131218-11
